gamma-tubulin binding
Homo sapiens, Harmonizome dataset GO Molecular Function Annotations 2025

Interacting selectively and non-covalently with the microtubule constituent protein gamma-tubulin. (Gene Ontology, GO_0043015)

Link: http://amigo.geneontology.org/amigo/term/GO:0043015
Set type: molecular function
Association: gene-molecular function associations from curated gene annotations
Measurement: association by literature curation

Genes (26):
ARHGEF7, B9D2, BLOC1S2, BRCA2, BRSK1, CDK5RAP2, CIMAP3, CPAP, DDX3X, DIXDC1, GIT1, MARK4, NDRG1, NEDD1, OFD1, PKN1, RAB11FIP5, RACGAP1, RAD51D, TUBGCP2, TUBGCP3, TUBGCP4, TUBGCP5, TUBGCP6, WASHC1,
WIPF3
